Set: GOBP_POSITIVE_REGULATION_OF_TRANSLATION
Species: Mus musculus
Database: MSigDB 2026.2.Mm, GO biological process
Description: positive regulation of translation
Exact source: GO:0045727

Members (173):
Abcf1, Ago2, Akap6, Akt1, Akt1s1, Akt2, Atxn3, Barhl2, Bcl3, Boll, C1qbp, Cdk4, Cdk5rap1, Cirbp, Cnbp, Coa3, Cpeb1, Cpeb3, Csde1, Ctif, Cyp1b1, Dazl, Ddx39b, Ddx3x, Depdc5,
Dhx29, Dhx36, Dhx9, Dnajc3, Eef2, Eif2ak4, Eif2b1, Eif2b2, Eif2b3, Eif2b4, Eif2b5, Eif3e, Eif4a1, Eif4a3, Eif4a3l1, Eif4a3l2, Eif4g1, Eif4g2, Eif4g3, Eif6, Elavl1, Ep300, Erbb2, Fastkd2, Fastkd3,
Fbxo4, Fbxw8, Fmr1, Fxr1, Fxr2, Gm58354, Gpr155, Gsk3b, Guf1, Habp4, Hnrnpd, Hnrnpl, Hnrnpu, Igf2bp1, Il6, Ins1, Ins2, Itga2, Jmjd4, Khdrbs1, Krt17, Lamtor1, Larp1, Larp4, Larp4b,
Lin28a, Mapk1, Mapk3, Mettl14, Mettl3, Mettl5, Mettl8, Mif4gd, Mir466l, Mpv17l2, Mtor, Nat10, Nck1, Nck2, Nfat5, Ngrn, Niban1, Npm1, Nprl2, Nsun5, Ogt, Otud6b, Pabpc1l, Paip1, Pcbp1,
Pcif1, Pink1, Piwil2, Pkm, Pkp1, Pld1, Plxnb2, Poldip3, Ppp1r15a, Prkaa1, Prkaa2, Prkch, Prkdc, Prmt1, Prr16, Prrc2a, Prrc2b, Ptafr, Ptk2b, Pym1, Rbm3, Rbm4, Rbms3, Rbx1, Rheb,
Rmnd1, Rnf152, Rpl5, Rps27l, Rps4x, Rps6kb1, Rps6kb2, Rptor, Rpusd3, Rpusd4, Rraga, Rragc, Rxra, Samd4, Samtor, Secisbp2, Serp1, Sh3bgrl, Slc6a6, Smyd5, Ssb, Syncrip, Taco1, Tarbp2, Tbk1,
Tent5b, Thbs1, Tifab, Tnf, Trmt10c, Trub2, Tsc2, Ucn, Uhmk1, Upf3a, Upf3b, Uqcc2, Usp16, Usp4, Usp5, Wapl, Wdr24, Ybx1, Ythdf1, Ythdf2, Ythdf3, Ywhag, Zcchc4
